Transcription factor: SOX1 (SRY-box transcription factor 1)
Species: Homo sapiens
Database: ChEA3, Enrichr query co-occurrence library
Content: the 300 genes that most often appear with the factor in gene lists submitted for enrichment analysis

Co-occurring genes (293):
SOX2, SOX11, POU3F3, PAX6, POU3F2, SALL1, CACNA1A, ZIC1, SOX9, INSM1, NR2F2, SALL3, GBX2, LHFPL3, MEIS2, EN2, ASCL1, PCDH8, SOX21, FZD9, SFRP1, LPAR1, PXDN, GRIK3, FOXB1,
OTX2, PROX1, CHD6, RFX4, FOXG1, NEUROD1, NPAS3, ZIC2, LHX2, PAX3, PTP4A3, POU3F1, ID4, DLK1, ELAVL2, BHLHE40, NEUROG2, CDH4, IRX3, NR2F1, IRX2, EGR1, NTRK2, LHX5, CACNA1E,
HHAT, KLF4, EBF1, PITX2, OLIG2, LEF1, ONECUT2, EBF3, GFRA1, HOOK2, CCND2, NR2E1, ISL1, IGFBP5, GAD2, RGMA, SOX3, WNT5A, PTPRN2, NPPC, PRDM16, SLC6A2, MEIS1, NCOA3, EN1,
NFIB, TBX3, ZIC4, TCF7L2, MAFB, CADM1, FEZF2, BCL11B, FOS, SIX3, CRMP1, NTN1, EPHA4, FZD10, DLX5, DPP6, SP8, GLI3, IRX1, LHX1, ZIC5, BMP7, GAD1, FGFR2, INHBB,
MN1, UNCX, NPTX2, FOXC1, NEFL, DLX1, MSX1, DPYSL5, PTN, GLI2, AURKB, ESRRG, ZEB2, NFIA, DLEC1, NR4A2, JUN, MAF, EFNA5, INA, PAX7, DLL1, MRTFA, AJAP1, SOX6,
CRABP1, WNT7B, FGFR1, OLIG3, TENM4, BCL11A, ZIC3, OSER1, CXCL12, EOMES, CELSR1, OLFM1, DLGAP2, EFNB2, OTX1, EPHB1, SOX4, CPLX2, GJA1, VIM, CXCR4, LMX1B, PRMT8, UBA2, PLPPR3,
NCAM1, MSX2, EGR2, DAB1, IGSF21, DLX6, EBF2, SFRP2, RBFOX1, EMX2, DMRTA2, PTPRZ1, COL2A1, EPHA7, ZBTB16, DLX2, HAND2, ONECUT1, PDE10A, TFAP2A, LOXL2, HES5, NEFM, ADCYAP1R1, EFNA2,
NELL2, ZFHX3, DACH1, TAFA5, MYCN, TEAD1, NNAT, STMN2, LHX6, IGF2, SEZ6, PCDH17, SOX5, NRXN1, CELF4, SEMA6A, ELAVL3, EGFR, BDNF, FGFR3, JPH3, ELAVL4, NFIX, CACNG4, LRIG1,
CASZ1, PAX2, NR5A2, RUNX1T1, SDK2, ADRA2C, FOXD3, ID2, GNG4, ADGRB1, DDIT4, TFAP2C, TFAP2B, GAS1, SEMA5B, TOX3, NRXN3, TBX15, IRX5, MYB, SOX17, NAV2, CBLN1, GDNF, LMX1A,
CCN1, CHEK2, SHISA2, GATA3, PAX5, CDH8, SMOC2, DCC, TINAGL1, CCND1, POU4F1, KCNC1, GATA4, OLIG1, NCOR2, GPRIN1, CDH22, SRRM4, FST, SLIT2, CDH11, KIF26A, ST8SIA3, PDGFRA, MSI1,
TAC1, NPTX1, RHBDL3, COL4A2, GRIA2, HOOK1, PCDH7, GADD45G, BARHL2, DPYSL2, ZFP36L1, NRN1, NEUROG1, PRRX1, PLPP3, NXPH1, GNAS, BHLHE22, NOG, KCNMA1, FMN2, SEZ6L, RORA, FOXF2, EPHA3,
CDH2, EYA1, VSIG2, ID3, CAMK2N1, SHANK2, TBR1, ALX4, SEMA6D, SLC6A1, ST8SIA2, EGLN3, SORCS3, FADS1, GAP43, VEGFA, CACNA1B, FZD1
